Organism: Danio rerio
Source: Gene Ontology annotations
Aspect: biological process
Evidence codes: ISS sequence or structural similarity

Genes annotated directly (3):
- ggact.1 (gamma-glutamylamine cyclotransferase, tandem duplicate 1): involved in, ISS
- ggact.2 (gamma-glutamylamine cyclotransferase, tandem duplicate 2): involved in, ISS
- ggact.3 (gamma-glutamylamine cyclotransferase, tandem duplicate 3): involved in, ISS

Further genes annotated to more specific terms (17):
ggt1a, ggt7, oplah, ggt5a, dio1, chac2, aldh1l2, ggt1l2.2, ggt1l2.1, chac1, ggt5b, si:dkey-222h21.12, pcyox1l, si:ch211-117n7.6, abhd12, si:ch73-236c18.3, ggt1b

GO term: modified amino acid catabolic process
The chemical reactions and pathways resulting in the breakdown of compounds derived from amino acids, organic acids containing one or more amino substituents.
Identifier: GO:0042219
Synonyms: amino acid derivative catabolic process; cellular amino acid derivative breakdown; cellular amino acid derivative catabolic process; cellular amino acid derivative catabolism; cellular amino acid derivative degradation; cellular modified amino acid breakdown
Parent terms: is a modified amino acid metabolic process; is a catabolic process
Child terms with annotated genes: phosphatidylserine catabolic process (2); glutathione catabolic process (12); folic acid-containing compound catabolic process (1); prenylcysteine catabolic process (1); thyroid hormone catabolic process (1)
